cytochrome complex
Homo sapiens, Harmonizome dataset COMPARTMENTS Curated Protein Localization Evidence Scores

A protein complex in which at least one of the proteins is a cytochrome, i.e. a heme-containing protein involved in catalysis of redox reactions. (Gene Ontology, GO_0070069)

Set type: cellular component
Association: protein-cellular component associations by integrating evidence from manual literature curation
Measurement: association by literature curation

Genes (13):
UGT1A1, COXFA4, UGT1A6, BCS1L, COX4I2, UQCRC2, UQCRFS1, COX6A1, UQCRB, UQCRH, UQCR10, COX6A2, UQCRC1
